dehydro-L-gulonate decarboxylase activity
Mus musculus, Gene Ontology annotations

Catalysis of the reaction: 3-dehydro-L-gulonate + H+ = L-xylulose + CO2.

Identifier: GO:0047842
Parent terms: is a carboxy-lyase activity
Aspect: molecular function
Evidence codes: IEA electronic annotation; ISS sequence or structural similarity

Genes annotated directly (1):
- Bkgd (beta-keto-L-gulonate decarboxylase): enables, IEA; ISS
